Therapeutic Target Database, clinical trial target

Drugs by highest clinical status
Phase 3: Ibodutant (antagonist)
Phase 2: Rambazole (antagonist); PMX-53 (inhibitor)
Phase 1/2: Nepadutant (antagonist)
Discontinued in Phase 3: Saredutant (antagonist)
Discontinued in Phase 2: FK-224 (modulator); DNK-333 (modulator); CS-003 (antagonist)
Discontinued in Phase 1/2: AVE-5883 (modulator)
Discontinued in Phase 1: UK-224671 (antagonist); SR 144190 (antagonist)
Preclinical: SLV-332 (antagonist)
Terminated: GR-159897 (modulator); MEN-10627 (modulator); AZD-5106 (antagonist); MEN-10207 (modulator); ZD-7944 (modulator); UK-290795 (antagonist); L-732138 (inhibitor)
Investigative: ZM 253270 (antagonist); R396 (antagonist); GR100679 (antagonist); ZM-274773 (antagonist); YM49598 (antagonist); GR94800 (antagonist); YM44781 (antagonist); YM44778 (antagonist); ZD-6021 (modulator); Hoo-Phe-Orn-Pro-hle-Pff-Phe-NH2 (inhibitor); neurokinin A (agonist); SCH 206272 (antagonist); WAY-207024 (inhibitor); A-987306 (inhibitor); 4-(4-butylpiperidin-1-yl)-1-o-tolylbutan-1-one (inhibitor)

Function: This is a receptor for the tachykinin neuropeptide substance K (neurokinin A). It is associated with G proteins that activate a phosphatidylinositol-calcium second messenger system. The rank order of affinity of this receptor to tachykinins is: substance K > neuromedin-K > substance P.
Class: GPCR rhodopsin
Synonyms: Tachykinin receptor 2; Tachykinin neurokinin 2 receptor; TACR2; SKR; Neurokinin A receptor; NK-2R; NK-2 receptor
Gene: TACR2
Target: Substance-K receptor (TACR2)
